# kcnk5

Organism: Homo sapiens
Source: Harmonizome dataset GeneRIF Biological Term Annotations
Set type: biological term
Association: gene-biological term associations from literature-supported statements describing functions of genes
Measurement: association by literature curation

potassium channel, two pore domain subfamily K, member 5. This gene encodes one of the members of the superfamily of potassium channel proteins containing two pore-forming P domains. The message for this gene is mainly expressed in the cortical distal tubules and collecting ducts of the kidney. The protein is highly sensitive to external pH and this, in combination with its expression pattern, suggests it may play an important role in renal potassium transport. [provided by RefSeq, Jul 2008] (NCBI Entrez Gene Database, 8645)

Genes (4):
- HSPG2 (heparan sulfate proteoglycan 2)
- CELA1 (chymotrypsin like elastase 1)
- ESR1 (estrogen receptor 1)
- KCNK5 (potassium two pore domain channel subfamily K member 5)
